Organism: Mus musculus
Source: Gene Ontology annotations
Aspect: biological process
Evidence codes: IDA direct assay; IEA electronic annotation; ISO sequence orthology

Genes annotated directly (3):
- Slc22a15 (solute carrier family 22 (organic anion/cation transporter), member 15): involved in, IEA
- Slc6a20a (solute carrier family 6 (neurotransmitter transporter), member 20A): acts upstream of or within, IDA PMID:19029042 | involved in, ISO
- Slc6a20b (solute carrier family 6 (neurotransmitter transporter), member 20B): involved in, ISO

Further genes annotated to more specific terms (11):
- Slc16a9 (solute carrier family 16 (monocarboxylic acid transporters), member 9)
- Slc22a1 (solute carrier family 22 (organic cation transporter), member 1)
- Slc22a16 (solute carrier family 22 (organic cation transporter), member 16)
- Slc22a21 (solute carrier family 22 (organic cation transporter), member 21)
- Slc22a4 (solute carrier family 22 (organic cation transporter), member 4)
- Slc22a5 (solute carrier family 22 (organic cation transporter), member 5)
- Slc25a20 (solute carrier family 25 (mitochondrial carnitine/acylcarnitine translocase), member 20)
- Slc38a2 (solute carrier family 38, member 2)
- Slc6a12 (solute carrier family 6 (neurotransmitter transporter, betaine/GABA), member 12)
- Slc6a14 (solute carrier family 6 (neurotransmitter transporter), member 14)
- Slc7a6 (solute carrier family 7 (cationic amino acid transporter, y+ system), member 6)

GO term: amino-acid betaine transport
The directed movement of betaine, the N-trimethyl derivative of an amino acid, into, out of or within a cell, or between cells, by means of some agent such as a transporter or pore.
Identifier: GO:0015838
Synonyms: betaine transport
Parent terms: is a quaternary ammonium group transport; is a modified amino acid transport
Child terms with annotated genes: carnitine transport (8); glycine betaine transport (3)
